Organism: Homo sapiens
Source: Enrichr library PhenGenI Association 2021
Set type: genes mapped to variants associated with a trait
Resource: https://www.ncbi.nlm.nih.gov/gap/phegeni

Genes (270):
MIR1289-2, MIR124-1, RPL31P27, RPS11P1, MPHOSPH6, RPL19P11, CUX2, CHRM3, TLR1, SRCIN1, LOC102723576, NSG2, RPS2P27, ZNF471, CYP17A1, F5, ERP27, SLC9A9, ALDH1A2, HERC5, RPL13AP22, GPR39, AS3MT, MYO1D, ADAT1,
MARK2P11, MGAT5, SLC12A9, HFE, IGSF5, LRRC7, RPL7AP57, PRDM16, CACNB2, CNNM2, CLNK, IQSEC3, MTND5P27, MIR4465, GCFC2, LOC101928982, UBA52P7, TMEM212, ENGASE, JAKMIP1, ZNF544, TMEM178A, GPR83, GAPDHP71, PARVB,
TCEA1P3, DNAJA1P5, NCKAP5L, MRPL19, ELL3, SV2C, EIF4BP8, ST7L, GEMIN4, KDM5A, EIF4E3, HERC1, ZDHHC2, MIR4493, PIF1, OR56A5, SNHG32, SEPHS1P7, CD163L1, CDH13, HOXA-AS2, BORCS7, PRR21, ZNF800, PLEKHH2,
PLCXD3, MSH5-SAPCD1, GPR27, C2CD2L, C1D, PKD1L1, ZNF827, MAP3K13, RPS27P11, PTK7, CRISP3, IL6R, DNAAF1, ZNF831, SOX6, LIFR, ENPP7, ADAT2, FUT4, UBE3AP2, AIFM3, LINC01216, CELF1, MACROD2, EBF1,
CYP17A1-AS1, RNA5SP181, ARHGEF1, TSC22D1-AS1, UBA52P4, COL11A1, KDM4A, MUS81, MYO6, METTL13, ADGRF1, ARMC8P1, RPL37P10, LOC101929750, FNDC3B, TCF20, IDI2-AS1, GJA1, HECTD4, NT5C2, TIAM1, HOXA3, SKAP2, RANBP3L, RPS3AP24,
BRAP, CATSPERG, SH2B3, PPP2R5E, C11orf97, HTR4, CACNA1D, COBLL1, KIF9-AS1, PTPMT1, LYPLA1P2, CASZ1, PFKFB3, PES1P1, MECOM, HPRT1P2, L3MBTL4, SYNPO2, NAA25, NPR3, PKIA, LOC101927025, ANO6, BMF, LINC00938,
XRCC4, CEP295, NEU1, OR10R2, BAG6, UBXN2B, RPS8P8, PRRX1, GCC1, UMOD, MIR548AZ, TTC6, TCP1P2, MSRA, LINC01191, DCTN4, PLEKHA7, DNAJC21, TMC7, TSC22D1, NCKAP5, TNFRSF10D, PTGER3, UNC13C, TRIO,
HHAT, HSPA8P10, DNAH6, CCDC34P1, GALNT17, H1-6, MTHFR, RDH14, REDIC1, ARHGAP42, OSBPL9P3, ZNF536, MOV10, MSH5, HSPA1B, RPL36AP23, SGCZ, EPC1, EIF3EP3, CABCOCO1, KCNK5, OSBPL1A, OR51E1, SACK1E, NR2F2-AS1,
RGS3, TBX2, KIF9, DDX60L, KLHL29, PRDM8, ZFAT, ANKRD18EP, SLC39A8, PODXL, FGF5, LOC101929615, SLC39A12, CCN3, SWAP70, PTPN11, TCP1P3, PPP3CA, GRAMD1B, GUCY1A1, BORCS7-ASMT, MAML2, ATXN2, RPL26P26, ATP2B1,
FES, CD1E, RPL39P10, SLC25A38, WDR62, PTPN4, FAT1P1, MED13L, PARP14, PRR23E, KHSRPP1, MAP4K3, LINC00243, HIGD1AP18, SNORD52, H2AC6, SLC25A5P7, OPRM1, EXOC3L1, CLPTM1, POFUT1, POLR2M, EYA4, ETAA1, ARL4C,
TLR6, OVOS2P, TNXB, PLCE1, TYK2, MTAP, TPRA1, TAF1C, CAPZA1, SYNRG, LINC01095, TGFBR2, APBB1IP, IGFN1, RPL27P7, RPL34P25, AGAP1, C5orf15, KCNS3, BMPR1B

Gene list: Hypertension
